Organism: Homo sapiens
Source: Harmonizome dataset ENCODE Transcription Factor Binding Site Profiles (part 3 of 3)
Set type: transcription factor binding site profile
Association: gene-transcription factor binding site profile associations by binding of transcription factor near transcription start site of gene in cell line
Measurement: transcription factor DNA-binding by ChIP-seq

Genes, continued:
RABGAP1, RABGAP1L, RABGEF1, RABGGTA, RABIF, RABL2B, RABL6, RAC1, RAC2, RAC3, RACK1, RAD1, RAD17, RAD21, RAD21-AS1, RAD23A, RAD23B, RAD50, RAD51, RAD51AP2, RAD51D, RAD51L3-RFFL, RAD52, RAD54B, RAD54L,
RAD54L2, RAD9A, RAD9B, RADIL, RAET1K, RAF1, RAI1, RAI14, RALA, RALB, RALBP1, RALGDS, RALGPS1, RALY, RAN, RANBP1, RANBP2, RANBP9, RANGAP1, RAP1GAP, RAP2B, RAP2C, RAPGEF3, RAPGEF6, RAPGEFL1,
RARG, RARS1, RASA1, RASA2, RASA4CP, RASD1, RASGEF1B, RASGEF1C, RASGRP2, RASGRP4, RASIP1, RASL11A, RASSF4, RASSF7, RAVER1, RAX2, RBBP4, RBBP5, RBBP6, RBBP7, RBFA, RBFOX2, RBIS, RBL1, RBM12,
RBM15, RBM17, RBM19, RBM27, RBM28, RBM33, RBM34, RBM38, RBM39, RBM42, RBM43, RBM45, RBM48, RBM4B, RBM6, RBMXL1, RBPJ, RBPJL, RBPMS, RBSN, RCAN1, RCC2, RCCD1, RCE1, RCHY1,
RCL1, RCN3, RCOR1, RCOR2, RCOR3, RCSD1, RDH10, RDH13, RDX, RECQL4, REEP3, REEP4, REEP5, REEP6, REL, RELA, RELB, RELCH, RELL2, RELN, RELT, REPIN1, RER1, RERE, RESF1,
RESP18, REST, RETREG2, RETREG3, RETSAT, REV1, REV3L, REX1BD, REXO1, REXO2, REXO4, RFC1, RFC2, RFC3, RFC4, RFESD, RFNG, RFT1, RFX1, RFX3, RFX5, RGCC, RGL1, RGL2, RGL3,
RGS10, RGS19, RGS5, RHBDD1, RHBDD3, RHBDF1, RHBDF2, RHBDL1, RHEB, RHEBL1, RHOA, RHOBTB3, RHOC, RHOD, RHOF, RHOG, RHOQ, RHOT1, RHOT2, RHOV, RHPN2, RIC1, RIC8A, RIC8B, RICTOR,
RIDA, RIF1, RILP, RILPL2, RIMKLB, RIN1, RING1, RINL, RINT1, RIOK1, RIOK3, RIPK2, RIPOR1, RIPOR3, RIT1, RITA1, RLF, RLIG1, RLN3, RMC1, RMI1, RMND1, RMND5B, RMP64, RMRP,
RNASE4, RNASEH1, RNASEH2A, RNASET2, RND2, RNF10, RNF103, RNF11, RNF111, RNF114, RNF115, RNF123, RNF125, RNF126, RNF130, RNF138, RNF139, RNF141, RNF144A, RNF145, RNF146, RNF149, RNF151, RNF157, RNF166,
RNF168, RNF170, RNF185, RNF187, RNF19A, RNF19B, RNF2, RNF20, RNF207, RNF208, RNF213, RNF214, RNF216, RNF216P1, RNF217, RNF217-AS1, RNF223, RNF224, RNF24, RNF32, RNF32-DT, RNF38, RNF4, RNF40, RNF44,
RNF7, RNF8, RNMT, RNPEP, RNPS1, RNU11, RNU12, RO60, ROCK1P1, ROCK2, ROGDI, ROM1, ROMO1, ROR2, RP9, RP9P, RPA1, RPA2, RPAP1, RPAP3, RPF2, RPIA, RPL10, RPL10A, RPL12,
RPL13, RPL13A, RPL13AP5, RPL15, RPL18, RPL19, RPL22, RPL22L1, RPL23A, RPL26, RPL27, RPL28, RPL35, RPL36, RPL37, RPL38, RPL39, RPL39L, RPL41, RPL5, RPL7, RPL7L1, RPL8, RPLP2, RPN1,
RPN2, RPP25, RPP40, RPPH1, RPRD1A, RPRD2, RPRML, RPS11, RPS12, RPS14, RPS15, RPS19, RPS19BP1, RPS2, RPS20, RPS21, RPS24, RPS26, RPS27L, RPS3A, RPS5, RPS6KA3, RPS6KA4, RPS6KC1, RPS7,
RPS8, RPS9, RPSA, RPTOR, RPUSD1, RPUSD2, RPUSD4, RRAS, RREB1, RRM2, RRM2B, RRN3P3, RRP1, RRP12, RRP15, RRP1B, RRP7A, RRP8, RRP9, RRS1, RSAD1, RSBN1, RSBN1L, RSF1, RSL1D1,
RSPH14, RSPH3, RSPH6A, RSRC1, RSRP1, RTBDN, RTEL1, RTEL1-TNFRSF6B, RTF1, RTF2, RTKN, RTL10, RTL9, RTN2, RTN3, RTN4, RTN4R, RUBCN, RUFY1, RUFY2, RUNDC1, RUSC1, RUSC1-AS1, RUSC2, RUSF1,
RUVBL2, RWDD1, RWDD2A, RWDD2B, RWDD3, RXFP3, RXRA, RXYLT1, S100A1, S100A11, S100A13, S100A2, S100A4, S100PBP, S100Z, S1PR2, S1PR5, SAAL1, SAC3D1, SACK1A, SACK1D, SACK1E, SACK1H, SACM1L, SAGE1,
SAMD1, SAMD10, SAMD11, SAMD13, SAMD4B, SAMD5, SAMTOR, SANBR, SAP130, SAP30, SAP30L, SAPCD2, SAR1A, SAR1B, SARAF, SARM1, SARS1, SARS2, SART1, SASS6, SAT1, SAT2, SATB2, SAXO2, SBK3,
SBNO2, SCAF1, SCAF11, SCAF8, SCAI, SCAMP1, SCAMP4, SCAMP5, SCAND1, SCAP, SCARB1, SCARB2, SCARNA13, SCARNA16, SCARNA17, SCARNA2, SCCPDH, SCD, SCFD2, SCG3, SCMH1, SCN1B, SCN3B, SCN5A, SCN8A,
SCN9A, SCNN1G, SCO1, SCO2, SCRIB, SCRN2, SCRT1, SCRT2, SCYL1, SDC1, SDC3, SDC4, SDCCAG8, SDE2, SDF2L1, SDF4, SDHA, SDHAF2, SDHAF3, SDHAF4, SDHAP2, SDHAP3, SDSL, SEC11A, SEC13,
SEC14L1, SEC14L4, SEC14L5, SEC22C, SEC24B, SEC24B-AS1, SEC24C, SEC31A, SEC61A1, SEC61A2, SEC61B, SEC63, SECTM1, SEH1L, SELENOH, SELENOI, SELENOM, SELENOS, SELENOT, SELENOW, SELPLG, SEMA3F, SEMA4B, SEMA4C, SEMA6C,
SEMA7A, SENP1, SENP3, SENP3-EIF4A1, SENP5, SENP6, SEPHS1, SEPT5-GP1BB, SEPTIN11, SEPTIN5, SEPTIN7, SEPTIN9, SERAC1, SERGEF, SERHL2, SERINC4, SERPINB1, SERPINB6, SERPINB9, SERPINF1, SERPINH1, SERPINI1, SERTAD1, SERTAD2, SERTAD3,
SESN1, SESN2, SETBP1, SETD1A, SETD1B, SETD2, SETD4, SETD5, SETD6, SETD7, SETDB1, SETMAR, SEZ6, SEZ6L2, SF1, SF3A2, SF3A3, SF3B5, SF3B6, SFI1, SFN, SFRP5, SFT2D1, SFT2D2, SFT2D3,
SFXN2, SFXN4, SGK3, SGMS1, SGO1, SGPL1, SGSH, SGSM1, SGSM3, SGTA, SGTB, SH2B1, SH2B2, SH2B3, SH2D4B, SH3BGR, SH3BGRL3, SH3BP2, SH3GL1, SH3GL3, SH3GLB1, SH3RF1, SHARPIN, SHB, SHC2,
SHCBP1, SHF, SHH, SHISA7, SHKBP1, SHLD2, SHMT2, SHOX2, SHPRH, SHQ1, SHROOM1, SIAH1, SIAH2, SIDT2, SIK1, SIK2, SIK3, SIN3A, SIPA1, SIPA1L3, SIRAL1, SIRAL2, SIRT1, SIRT3, SIRT5,
SIT1, SIVA1, SIX4, SIX5, SKA3, SKI, SKIDA1, SKIL, SKP2, SLAIN2, SLBP, SLC10A3, SLC10A7, SLC11A2, SLC12A4, SLC12A9, SLC14A1, SLC15A4, SLC16A1, SLC16A5, SLC16A6, SLC16A9, SLC17A7, SLC18B1, SLC19A1,
SLC19A2, SLC1A3, SLC1A4, SLC1A5, SLC20A1, SLC20A2, SLC22A23, SLC22A4, SLC25A1, SLC25A10, SLC25A13, SLC25A15, SLC25A16, SLC25A19, SLC25A21, SLC25A22, SLC25A23, SLC25A24, SLC25A25, SLC25A29, SLC25A30, SLC25A35, SLC25A36, SLC25A37, SLC25A38,
SLC25A39, SLC25A4, SLC25A40, SLC25A42, SLC25A45, SLC25A48, SLC25A5, SLC25A5-AS1, SLC25A51, SLC25A6, SLC26A10P, SLC26A11, SLC26A6, SLC27A1, SLC27A2, SLC27A3, SLC27A4, SLC27A5, SLC29A1, SLC29A2, SLC29A3, SLC2A1, SLC2A4, SLC2A4RG, SLC2A8,
SLC30A1, SLC30A5, SLC30A6, SLC31A1, SLC33A1, SLC33A2, SLC35A2, SLC35A3, SLC35A4, SLC35B2, SLC35B3, SLC35D1, SLC35D4, SLC35E1, SLC35E2B, SLC35F2, SLC35F5, SLC35G2, SLC35H1, SLC36A1, SLC36A4, SLC37A3, SLC37A4, SLC38A12, SLC38A2,
SLC38A5, SLC38A8, SLC38A9, SLC39A1, SLC39A10, SLC39A11, SLC39A13, SLC39A14, SLC39A3, SLC39A6, SLC39A8, SLC3A2, SLC40A1, SLC41A1, SLC43A1, SLC43A2, SLC43A3, SLC44A1, SLC45A3, SLC45A4, SLC46A1, SLC48A1, SLC4A1, SLC4A1AP, SLC4A2,
SLC4A3, SLC50A1, SLC52A2, SLC5A11, SLC5A3, SLC5A5, SLC5A6, SLC60A2, SLC66A1, SLC67A1-AS, SLC6A17, SLC6A19, SLC6A6, SLC6A9, SLC71A1, SLC71A2, SLC75A1, SLC7A4, SLC7A5, SLC7A5P1, SLC7A5P2, SLC7A6, SLC7A6OS, SLC8A2, SLC9A1,
SLC9A2, SLC9A3-OT1, SLC9B1, SLC9D1, SLCO4A1, SLEAR, SLF2, SLX9, SMAD2, SMAD3, SMAD5, SMAD5-AS1, SMAD6, SMAD7, SMAP2, SMARCA4, SMARCA5, SMARCAD1, SMARCC1, SMARCC2, SMARCD2, SMC3, SMC5, SMCHD1, SMCO4,
SMG5, SMG7, SMG7-AS1, SMIM12, SMIM13, SMIM14, SMIM15, SMIM20, SMIM29, SMIM3, SMIM5, SMIM7, SMIM8, SMPD1, SMPD2, SMPD4, SMTN, SMURF1, SMYD2, SMYD3, SMYD4, SMYD5, SNAI1, SNAI3, SNAP25,
SNAP29, SNAP47, SNAPC2, SNAPC4, SNAPC5, SNAPIN, SNAR-G1, SNCB, SNCG, SND1, SNF8, SNHG1, SNHG10, SNHG11, SNHG12, SNHG15, SNHG20, SNHG32, SNHG4, SNHG7, SNHG9, SNORA10, SNORA14B, SNORA16A, SNORA17A,
SNORA44, SNORA50C, SNORA52, SNORA57, SNORA6, SNORA61, SNORA64, SNORA67, SNORA71D, SNORA71E, SNORA78, SNORA80B, SNORA84, SNORA9, SNORD101, SNORD104, SNORD105, SNORD124, SNORD1C, SNORD2, SNORD25, SNORD26, SNORD27, SNORD28, SNORD35B,
SNORD36A, SNORD36C, SNORD38A, SNORD38B, SNORD42B, SNORD46, SNORD48, SNORD54, SNORD55, SNORD60, SNORD68, SNORD74, SNORD75, SNORD76, SNORD83B, SNORD95, SNORD96A, SNORD99, SNPH, SNRK, SNRNP200, SNRNP25, SNRNP35, SNRPA1, SNRPB,
SNRPC, SNRPD2, SNRPE, SNTA1, SNTB2, SNU13, SNUPN, SNX1, SNX10, SNX11, SNX13, SNX14, SNX16, SNX17, SNX18, SNX19, SNX22, SNX24, SNX25, SNX3, SNX30, SNX33, SNX4, SNX5, SNX6,
SNX8, SNX9, SOAT1, SOCS1, SOCS2, SOCS3, SOCS4, SOCS7, SOD1, SOD2, SOHLH2, SON, SORBS1, SORT1, SOS1, SOX12, SOX18, SP3, SP4, SP5, SP8, SP9, SPACA9, SPACDR, SPAG4,
SPAG9, SPAST, SPATA2, SPATA24, SPATA2L, SPATA33, SPATA4, SPATC1L, SPATS1, SPATS2, SPATS2L, SPCS2, SPCS3, SPDL1, SPDYC, SPECC1, SPEN, SPEN-AS1, SPG11, SPG21, SPHK1, SPHK2, SPI1, SPIN3, SPINDOC,
SPINK4, SPINT1, SPIRE1, SPIRE2, SPMIP3, SPMIP6, SPMIP8, SPN, SPNS1, SPOCD1, SPOP, SPOUT1, SPPL2A, SPPL3, SPRED1, SPRED2, SPRR2A, SPRY2, SPRY4, SPRYD3, SPRYD4, SPSB2, SPTAN1, SPTBN1, SPTBN4,
SPTBN5, SQLE, SQSTM1, SRA1, SRC, SRCAP, SRCIN1, SRD5A1, SRD5A3, SREBF1, SREBF2, SREK1, SREK1IP1, SRF, SRGAP1, SRM, SRP9, SRPK1, SRPK2, SRRM2, SRRM3, SRRT, SRSF11, SRSF2, SRSF3,
SRSF4, SRSF6, SRSF7, SRSF9, SRXN1, SS18, SS18L1, SSB, SSBP1, SSBP2, SSBP3, SSBP4, SSC5D, SSH1, SSH2, SSNA1, SSR1, SSR4, SSR4P1, SSRP1, SSU72, SSX2IP, ST3GAL1, ST3GAL2, ST3GAL3,
ST3GAL4, ST3GAL5, ST6GAL1, ST6GALNAC6, ST7, ST7-AS1, ST7-OT4, ST8SIA6, STAG1, STAG3L4, STAM2, STAR, STARD4, STARD7, STARD9, STAT1, STAT2, STAT3, STAT5A, STAT5B, STAT6, STAU1, STAU2, STC2, STEAP1,
STEAP1B, STEAP2, STEAP3, STIL, STIM2, STING1, STIP1, STK10, STK11, STK16, STK17A, STK17B, STK24, STK25, STK38, STK39, STK4, STK40, STKLD1, STMN1, STMN3, STMP1, STOM, STOML1, STON2,
STOX1, STPG1, STRA13, STRBP, STRIP2, STRN4, STT3A, STT3B, STUB1, STX10, STX11, STX16, STX16-NPEPL1, STX18, STX1A, STX3, STX4, STX6, STX7, STX8, STXBP2, STXBP3, STXBP4, STXBP5, STYXL1,
SUCO, SUGCT, SUGP1, SUGP2, SUGT1, SUGT1P1, SULT2B1, SUMF1, SUMO3, SUN2, SUPT3H, SUPT4H1, SUPT7L, SUPV3L1, SURF1, SURF2, SURF4, SURF6, SUSD1, SUSD3, SUSD4, SUSD6, SUV39H1, SV2A, SVIL,
SVIP, SVOP, SWI5, SYCE2, SYCP2L, SYDE2, SYK, SYMPK, SYNC, SYNCRIP, SYNGAP1, SYNGR2, SYNJ1, SYNJ2, SYNRG, SYP, SYPL1, SYPL2, SYS1, SYS1-DBNDD2, SYT11, SYT17, SYT5, SYT8, SYTL1,
SYVN1, SZRD1, TAB2, TACC3, TACO1, TADA1, TADA2A, TADA2B, TADA3, TAF10, TAF11, TAF12, TAF13, TAF1B, TAF1C, TAF1D, TAF3, TAF4B, TAF5L, TAF6L, TAF8, TAF9, TAFA3, TAGLN2, TAL1,
TALDO1, TAMM41, TANGO2, TAOK1, TAOK2, TAOK3, TARBP1, TARBP2, TARS1, TARS2, TARS3, TAS1R1, TASOR2, TASP1, TATDN1, TATDN2, TATDN3, TAX1BP1, TAX1BP3, TBC1D10C, TBC1D13, TBC1D14, TBC1D16, TBC1D19, TBC1D2,
TBC1D22B, TBC1D24, TBC1D25, TBC1D2B, TBC1D32, TBC1D4, TBC1D5, TBC1D7, TBC1D9B, TBCB, TBCC, TBCD, TBK1, TBKBP1, TBL1X, TBL1XR1, TBL2, TBL3, TBP, TBPL1, TBX1, TBX10, TBX18, TBX19, TBX6,
TBXAS1, TCAF1, TCAIM, TCEA1, TCEA2, TCEAL8, TCEANC, TCEANC2, TCF12, TCF25, TCF3, TCF7, TCF7L1, TCFL5, TCHP, TCIRG1, TCOF1, TCP11L2, TCTA, TCTN1, TDG, TDP2, TDRD7, TDRKH, TEAD1,
TEAD2, TEAD3, TEAD4, TEC, TECR, TEDC1, TEDC2, TEF, TEFM, TEN1, TEN1-CDK3, TENT2, TENT4A, TENT4B, TENT5A, TENT5B, TERC, TERF2, TERF2IP, TERT, TESC, TESK1, TESMIN, TET1, TET2,
TEX10, TEX2, TEX261, TEX264, TFAM, TFAP2A, TFAP4, TFB2M, TFCP2, TFDP1, TFEB, TFIP11, TFR2, TFRC, TGFB1, TGFBR1, TGIF2, TGIF2-RAB5IF, TGM2, TGOLN2, TGS1, THAP1, THAP11, THAP2, THAP3,
THAP4, THAP5, THAP6, THAP7, THAP7-AS1, THAP8, THAP9, THBS3, THEM4, THEM6, THEMIS2, THNSL1, THOC1, THOC2, THOC5, THOC6, THRA, THRAP3, THRB, THSD1P1, THYN1, TICAM1, TICAM2, TIFA, TIGAR,
TIGD1, TIGD2, TIGD3, TIGD5, TIGD6, TIGD7, TIMCC, TIMELESS, TIMM10, TIMM17A, TIMM17B, TIMM22, TIMM29, TIMM44, TIMM50, TIMM9, TIMP1, TIPARP, TIPARP-AS1, TIPE1, TIPRL, TIRAP, TJAP1, TJP1, TK1,
TKFC, TKT, TLCD1, TLCD4, TLCD4-RWDD3, TLE2, TLE3, TLE5, TLE6, TLK2, TLN1, TLNRD1, TLR5, TM2D1, TM2D2, TM2D3, TM4SF19, TM4SF19-DYNLT2B, TM7SF2, TM7SF3, TM9SF2, TM9SF3, TMBIM4, TMC7, TMC8,
TMCC2, TMCO6, TMED1, TMED3, TMED7, TMED7-TICAM2, TMEM101, TMEM102, TMEM116, TMEM120A, TMEM120B, TMEM121B, TMEM123, TMEM129, TMEM130, TMEM131, TMEM131L, TMEM132A, TMEM134, TMEM135, TMEM141, TMEM145, TMEM147, TMEM14B, TMEM14C,
TMEM150A, TMEM158, TMEM160, TMEM161A, TMEM161B, TMEM164, TMEM167B, TMEM168, TMEM17, TMEM170A, TMEM170B, TMEM175, TMEM177, TMEM179, TMEM179B, TMEM18, TMEM181, TMEM183A, TMEM183BP, TMEM184A, TMEM184B, TMEM186, TMEM191A, TMEM200B, TMEM201,
TMEM203, TMEM205, TMEM208, TMEM214, TMEM217, TMEM219, TMEM221, TMEM222, TMEM234, TMEM237, TMEM238, TMEM242, TMEM243, TMEM245, TMEM248, TMEM25, TMEM250, TMEM256, TMEM256-PLSCR3, TMEM259, TMEM263, TMEM267, TMEM268, TMEM35B, TMEM37,
TMEM38A, TMEM38B, TMEM39B, TMEM41A, TMEM41B, TMEM43, TMEM44, TMEM50B, TMEM51, TMEM51-AS1, TMEM52, TMEM59, TMEM60, TMEM62, TMEM63A, TMEM63B, TMEM64, TMEM67, TMEM68, TMEM69, TMEM70, TMEM72-AS1, TMEM74B, TMEM79, TMEM80,
TMEM87B, TMEM9, TMEM97, TMEM9B, TMOD1, TMOD3, TMPO, TMPPE, TMSB10, TMSB4X, TMTC4, TMUB1, TMUB2, TNFAIP3, TNFAIP8, TNFRSF10A, TNFRSF10A-DT, TNFRSF10B, TNFRSF12A, TNFRSF14, TNFRSF18, TNFRSF1A, TNFRSF1B, TNFRSF21, TNFRSF25,
TNFSF9, TNIK, TNIP2, TNK2, TNKS, TNNI3, TNNT1, TNPO2, TNPO3, TNRC18, TNS2, TOB1, TOB2, TOE1, TOLLIP, TOMM20, TOMM22, TOMM34, TOMM40L, TOMM5, TOMM6, TONSL, TOP1MT, TOP2B, TOP3B,
TOP6BL, TOR1A, TOR1AIP1, TOR1B, TOR2A, TOR3A, TOR4A, TOX4, TP53, TP53BP2, TP53I13, TP53I3, TP53INP2, TP73, TPCN2, TPD52L1, TPD52L2, TPGS1, TPGS2, TPH2, TPI1, TPI1P2, TPK1, TPMT, TPPP,
TPPP3, TPR, TPRN, TPST2, TPT1, TPTEP1, TRA2A, TRA2B, TRADD, TRAF2, TRAF3, TRAF3IP2-AS1, TRAF4, TRAF7, TRAM1, TRAM2, TRAP1, TRAPPC1, TRAPPC10, TRAPPC12, TRAPPC14, TRAPPC2L, TRAPPC3, TRAPPC5, TRAPPC6A,
TRAPPC6B, TRAPPC8, TRAPPC9, TRDMT1, TREML2, TRERF1, TRIAP1, TRIB1, TRIB2, TRIB3, TRIM11, TRIM13, TRIM24, TRIM25, TRIM28, TRIM32, TRIM33, TRIM37, TRIM4, TRIM41, TRIM44, TRIM45, TRIM47, TRIM54, TRIM56,
TRIM58, TRIM59, TRIM6, TRIM6-TRIM34, TRIM65, TRIM67, TRIM7, TRIM72, TRIM8, TRIOBP, TRIP11, TRIP13, TRIP4, TRIP6, TRIR, TRIT1, TRMT1, TRMT10B, TRMT112, TRMT13, TRMT2A, TRMT44, TRMT6, TRMT61A, TRMT61B,
TRMU, TRNAU1AP, TRNP1, TRNT1, TRPC4AP, TRPM4, TRPM7, TRPV2, TRRAP, TRUB2, TSC1, TSC2, TSC22D2, TSC22D4, TSEN15, TSEN2, TSEN34, TSEN54, TSFM, TSG101, TSGA10, TSHZ1, TSHZ3, TSKS, TSKU,
TSLIG1, TSLIG2, TSLIG3A, TSLIG3B, TSLIG3C, TSPAN13, TSPAN14, TSPAN17, TSPAN32, TSPAN4, TSPOAP1, TSPYL1, TSR3, TSSK6, TSTD2, TTBK1, TTC13, TTC16, TTC19, TTC21A, TTC27, TTC3, TTC31, TTC33, TTC38,
TTC39A, TTC4, TTC7A, TTC9B, TTF2, TTI2, TTLL1, TTLL11, TTLL12, TTLL13, TTLL4, TTYH2, TTYH3, TUBA1A, TUBA1B, TUBA1C, TUBB1, TUBB2A, TUBB2B, TUBB3, TUBB4A, TUBB4B, TUBB6, TUBBP5, TUBG1,
TUBGCP2, TUBGCP3, TUBGCP4, TUBGCP5, TUBGCP6, TUFM, TUFT1, TULP2, TUT1, TUT4, TWF2, TWSG1, TXLNA, TXN, TXN2, TXNDC11, TXNDC12, TXNDC16, TXNDC17, TXNDC2, TXNDC5, TXNDC9, TXNL4A, TXNL4B, TXNRD1,
TXNRD2, TYMS, TYMSOS, U2AF1, U2AF2, UAP1, UBA2, UBA5, UBA52, UBA6, UBALD1, UBALD2, UBASH3A, UBB, UBC, UBE2A, UBE2B, UBE2D1, UBE2D2, UBE2D3, UBE2D4, UBE2E1, UBE2E3, UBE2F, UBE2F-SCLY,
UBE2G2, UBE2H, UBE2I, UBE2J1, UBE2J2, UBE2K, UBE2L3, UBE2M, UBE2N, UBE2O, UBE2Q1, UBE2Q2, UBE2Q2P1, UBE2R2, UBE2S, UBE2V2, UBE2Z, UBE3C, UBE3D, UBE4A, UBFD1, UBIAD1, UBL7, UBN2, UBOX5,
UBP1, UBQLN1, UBQLN4, UBR1, UBR2, UBR3, UBR7, UBTD1, UBTD2, UBXN1, UBXN10, UBXN11, UBXN6, UBXN7, UBXN8, UCA1, UCHL3, UCHL5, UCK2, UCKL1, UCP2, UCP3, UFD1, UFL1, UFSP1,
UFSP2, UGCG, UGDH, UGGT1, UGP2, UHRF1, UIMC1, ULBP1, ULK1, ULK3, ULK4, UNC13A, UNC13D, UNC45A, UNC5B, UNC93B1, UNG, UNK, UNKL, UPF2, UPF3A, UPP1, UQCC3, UQCC6, UQCRH,
URB1, URB1-DT, URB2, URGCP, UROD, UROS, USB1, USE1, USF2, USH1G, USP1, USP10, USP11, USP12, USP14, USP15, USP16, USP2, USP20, USP21, USP24, USP25, USP28, USP3, USP30,
USP32, USP33, USP34, USP35, USP36, USP38, USP4, USP42, USP47, USP48, USP49, USP53, USP6NL, USP7, USP8, USP9X, USPL1, UTP11, UTP18, UTP20, UTP25, UTP3, UTP4, UTP6, UTS2B,
UVRAG, UVSSA, UXS1, UXT, VAC14, VAMP2, VAMP3, VAMP4, VAMP5, VANGL1, VAPA, VAPB, VASP, VAT1, VAV1, VCF1, VCL, VCP, VCPIP1, VCPKMT, VDAC1, VDAC2, VDAC3, VEGFA, VEGFB,
VEGFD, VEZF1, VEZT, VGF, VHL, VILL, VIM, VIRMA, VKORC1, VKORC1L1, VMA22, VMAC, VPS13A, VPS13B, VPS13C, VPS13D, VPS18, VPS26A, VPS26C, VPS28, VPS29, VPS33A, VPS35, VPS36, VPS37A,
VPS37B, VPS37C, VPS37D, VPS41, VPS45, VPS4A, VPS50, VPS53, VPS8, VPS9D1, VRK1, VRK2, VSIG8, VSIR, VSNL1, VSTM5, VTI1B, VTN, VTRNA1-1, VTRNA1-2, VTRNA2-1, VWA1, VWDE, WAC, WARS1,
WASF1, WASF2, WASH2P, WASHC2C, WASHC5, WASL, WBP2, WBP4, WDCP, WDFY2, WDHD1, WDR1, WDR13, WDR18, WDR25, WDR26, WDR27, WDR3, WDR31, WDR37, WDR38, WDR4, WDR43, WDR45, WDR45B,
WDR47, WDR54, WDR55, WDR59, WDR6, WDR62, WDR73, WDR74, WDR76, WDR81, WDR82, WDR86, WDR87, WDR91, WDSUB1, WDTC1, WEE1, WFDC3, WHAMM, WHRN, WIPI1, WNK4, WNT1, WNT10B, WNT11,
WNT3, WNT9A, WNT9B, WRN, WRNIP1, WSB2, WT1, WT1-AS, WTAP, WWC2, WWC2-AS2, WWOX, WWP1, WWP2, XIAP, XIRP1, XKR7, XKR9, XPC, XPO1, XPO5, XPO6, XPOT, XPR1, XRCC3,
XRCC5, XRN1, XRRA1, XTBD1, XXYLT1, XYLB, XYLT2, YAF2, YARS1, YARS2, YBEY, YBX1, YBX3, YDJC, YEATS4, YES1, YIF1A, YIF1B, YIPF1, YIPF2, YIPF3, YIPF4, YIPF6, YJU2, YKT6,
YME1L1, YPEL1, YPEL2, YPEL3, YPEL4, YPEL5, YRDC, YTHDC1, YTHDF1, YTHDF2, YTHDF3, YWHAB, YWHAG, YWHAH, YWHAH-AS1, YWHAQ, YWHAZ, YY1, ZBED4, ZBED5, ZBED8L, ZBTB1, ZBTB16, ZBTB17, ZBTB2,
ZBTB21, ZBTB24, ZBTB25, ZBTB26, ZBTB34, ZBTB35, ZBTB37, ZBTB39, ZBTB4, ZBTB40, ZBTB41, ZBTB42, ZBTB43, ZBTB44, ZBTB45, ZBTB47, ZBTB48, ZBTB5, ZBTB7A, ZBTB7B, ZC2HC1C, ZC3H10, ZC3H12A, ZC3H12C, ZC3H14,
ZC3H15, ZC3H18, ZC3H4, ZC3H6, ZC3H7B, ZC3H8, ZC3HAV1, ZC3HC1, ZCCHC2, ZCCHC24, ZCCHC3, ZCCHC4, ZCCHC7, ZCCHC8, ZCWPW1, ZDHHC12, ZDHHC14, ZDHHC17, ZDHHC18, ZDHHC24, ZDHHC3, ZDHHC4, ZDHHC5, ZDHHC7, ZDHHC8,
ZDHHC9, ZEB1, ZEB1-AS1, ZEB2, ZEB2-AS1, ZER1, ZFAND4, ZFAND6, ZFAT, ZFC3H1, ZFHX2, ZFP1, ZFP36, ZFP36L1, ZFP36L2, ZFP62, ZFP64, ZFP69, ZFP69B, ZFP90, ZFP91, ZFP91-CNTF, ZFPM1, ZFPM2, ZFR,
ZFTA, ZFTRAF1, ZFX, ZFYVE16, ZFYVE21, ZFYVE27, ZFYVE28, ZFYVE9, ZGLP1, ZGPAT, ZHX1, ZHX1-C8orf76, ZIC5, ZKSCAN1, ZKSCAN2, ZKSCAN3, ZKSCAN8, ZMAT3, ZMIZ1, ZMPSTE24, ZMYM3, ZMYM4, ZMYM5, ZMYND12, ZMYND19,
ZNF10, ZNF143, ZNF148, ZNF160, ZNF165, ZNF169, ZNF174, ZNF180, ZNF184, ZNF195, ZNF205, ZNF212, ZNF215, ZNF219, ZNF22, ZNF22-AS1, ZNF23, ZNF236, ZNF239, ZNF248, ZNF250, ZNF251, ZNF263, ZNF271P, ZNF274,
ZNF276, ZNF277, ZNF280A, ZNF280B, ZNF280D, ZNF282, ZNF283, ZNF296, ZNF3, ZNF318, ZNF319, ZNF324B, ZNF326, ZNF335, ZNF33A, ZNF34, ZNF341, ZNF362, ZNF367, ZNF37BP, ZNF384, ZNF385A, ZNF391, ZNF396, ZNF397,
ZNF398, ZNF408, ZNF41, ZNF410, ZNF414, ZNF417, ZNF420, ZNF425, ZNF428, ZNF431, ZNF432, ZNF436, ZNF436-AS1, ZNF438, ZNF44, ZNF445, ZNF446, ZNF451, ZNF467, ZNF468, ZNF48, ZNF485, ZNF487, ZNF488, ZNF496,
ZNF497, ZNF503, ZNF503-AS2, ZNF510, ZNF511, ZNF512, ZNF513, ZNF514, ZNF516, ZNF517, ZNF521, ZNF524, ZNF526, ZNF546, ZNF548, ZNF554, ZNF555, ZNF564, ZNF566, ZNF569, ZNF57, ZNF574, ZNF575, ZNF576, ZNF579,
ZNF580, ZNF581, ZNF584, ZNF586, ZNF589, ZNF592, ZNF593, ZNF594, ZNF595, ZNF598, ZNF600, ZNF607, ZNF616, ZNF621, ZNF622, ZNF623, ZNF627, ZNF629, ZNF639, ZNF641, ZNF646, ZNF649, ZNF652, ZNF655, ZNF664,
ZNF664-RFLNA, ZNF668, ZNF669, ZNF670, ZNF670-ZNF695, ZNF678, ZNF684, ZNF687, ZNF688, ZNF69, ZNF691, ZNF692, ZNF696, ZNF697, ZNF7, ZNF70, ZNF700, ZNF706, ZNF718, ZNF74, ZNF740, ZNF746, ZNF747, ZNF75A, ZNF76,
ZNF761, ZNF764, ZNF767P, ZNF768, ZNF77, ZNF770, ZNF771, ZNF775, ZNF777, ZNF778, ZNF783, ZNF785, ZNF786, ZNF787, ZNF799, ZNF8, ZNF800, ZNF815P, ZNF821, ZNF823, ZNF83, ZNF837, ZNF84, ZNF843, ZNF846,
ZNF850, ZNF862, ZNF92, ZNHIT1, ZNHIT3, ZNRD2, ZNRF1, ZNRF2, ZNRF2P1, ZNRF2P2, ZP3, ZPR1, ZRANB2-AS1, ZSCAN12, ZSCAN2, ZSCAN22, ZSCAN25, ZSCAN29, ZSCAN30, ZSCAN31, ZSCAN32, ZSWIM3, ZSWIM4, ZSWIM7, ZSWIM8,
ZYG11A, ZYX, ZZZ3

Set: HDAC2_K562_hg19_2
